# hydrogen peroxide catabolic process

Organism: Aspergillus nidulans FGSC A4
Source: Gene Ontology annotations
Aspect: biological process
Evidence codes: IBA biological aspect of ancestor; IEA electronic annotation

The chemical reactions and pathways resulting in the breakdown of hydrogen peroxide (H2O2).

Genes annotated directly (1):
- fgaCat (catalase catC): involved in, IBA; IEA

Genes annotated directly: involved in, IBA (8):
AN5440, ccp1, prxA, catA, katG, ANIA_08553, catB, ANIA_08080

Identifier: GO:0042744
Synonyms: H2O2 catabolic process; hydrogen peroxide breakdown; hydrogen peroxide catabolism; hydrogen peroxide degradation
Parent terms: is a catabolic process; is a hydrogen peroxide metabolic process
